Structure: adult NPF neuron
Species: Drosophila melanogaster
Database: Alliance of Genome Resources curated wild-type expression
Description: Adult neuron that expresses neuropeptide F. There are approximately 25 in the male brain and 20 in the female brain (Lee et al., 2006). Some of these neurons are involved in the regulation of locomotion, circadian rhythm of activity and reward-based memory (Lee et al., 2006; Shao et al., 2017).
Identifier: FBbt:00048113
Synonyms: NPF
Parent terms: is a NPF neuron; is a adult peptidergic neuron
Child terms with annotated genes: descending neuron of the posterior brain DNp29 (1); dorsal anterior lateral 2 neuron of the protocerebrum (1)

Genes expressed here (1):
- NPF (neuropeptide F): (adult stage, immunohistochemistry) PMID:28874527; (adult stage, in situ reporter) PMID:28874527
